response to corticosteroid
Sus scrofa, Gene Ontology annotations

Any process that results in a change in state or activity of a cell or an organism (in terms of movement, secretion, enzyme production, gene expression, etc.) as a result of a corticosteroid hormone stimulus. A corticosteroid is a steroid hormone that is produced in the adrenal cortex. Corticosteroids are involved in a wide range of physiologic systems such as stress response, immune response and regulation of inflammation, carbohydrate metabolism, protein catabolism, blood electrolyte levels, and behavior. They include glucocorticoids and mineralocorticoids.

Identifier: GO:0031960
Synonyms: response to corticosteroid stimulus
Parent terms: is a response to steroid hormone
Child terms with annotated genes: response to glucocorticoid (19); response to mineralocorticoid (3); cellular response to corticosteroid stimulus (11)
Aspect: biological process
Evidence codes: IEA electronic annotation

Genes annotated directly (1):
- SOX30 (SRY-box transcription factor 30): involved in, IEA

Further genes annotated to more specific terms (22):
GHRHR AQP1 SLIT3 NR3C1 F1RTW1 GSK3A CALCR IL6 LOC102165761 IL10 KLF9 WNK4 TFAP4 SLIT2 NEUROD1 CSN1S1 GOT1 SLC12A3 ANXA1 SSTR5 TNF CASP9
